Organism: Homo sapiens
Source: Harmonizome dataset GO Cellular Component Annotations 2015
Set type: cellular component

Genes (7):
- POP1 (POP1 ribonuclease P/MRP subunit)
- POP4 (POP4 ribonuclease P/MRP subunit)
- POP5 (POP5 ribonuclease P/MRP subunit)
- POP7 (POP7 ribonuclease P/MRP subunit)
- RPP30 (ribonuclease P/MRP subunit p30)
- RPP38 (ribonuclease P/MRP subunit p38)
- RPP40 (ribonuclease P/MRP subunit p40)

Gene list: nucleolar ribonuclease p complex
A ribonuclease P complex located in the nucleolus of a eukaryotic cell, where it catalyzes the 5' endonucleolytic cleavage of precursor tRNAs to yield mature tRNAs. Eukaryotic nucleolar ribonuclease P complexes generally contain a single RNA molecule that is necessary but not sufficient for catalysis, and several protein molecules. (Gene Ontology, GO_0005655)
Link: http://amigo.geneontology.org/amigo/term/GO:0005655
